Organism: Homo sapiens
Source: Enrichr library Cancer Cell Line Encyclopedia
Set type: genes highly expressed in a cancer cell line relative to other lines
Resource: https://portals.broadinstitute.org/ccle/home

Genes (185):
ADAM18, ADAMTS18, ADGRL3, AFG1L, ARHGEF26, ATP1B2, BMP5, BRDT, BRMS1L, C7orf57, CACNA2D1, CADM2, CALCR, CAPN11, CCDC160, CCDC89, CCM2L, CCNB3, CCNYL1, CDH10, CDH4, CDH6, CDH7, CFAP95, CLDN23,
CLUL1, CNTN6, COL11A1, COLEC12, COLGALT2, CPLANE1, CRB1, CTNNA2, CYP20A1, CYP26A1, CYP2E1, DDX43, DKK2, DPF1, DPPA2, DPPA4, DSEL, DUSP15, EBI3, ECEL1, EGF, EID2, EIF4E3, ELFN1, EMILIN3,
ENTREP1, ERBB4, ESX1, FAM171B, FAM9C, FBXO27, FGFBP3, FILIP1, FOXE3, FOXG1, FOXP2, FRZB, GALNT17, GAP43, GASK1B, GBA3, GBX2, GCG, GJA3, GPC3, GPC4, HCN1, HMCN1, HORMAD2, HPCAL4,
HS3ST5, HSPB3, HYAL4, ICA1L, JPH3, KCNE1, KIRREL2, L1TD1, LINC00052, LINC00472, LINC01551, LOC100130700, LOC100505576, LOC100506108, LOC100506622, LOC100506847, LOC100507043, LOC100507486, LOC339535, LOC375196, LOC731223, LRRN3, LUZP2, MAMDC2, MATN3,
MBIP, MED29, MEIOB, MEIOC, MMP10, MMP25, MYLK3, MYOZ2, NCAM2, NECAB1, NPAS3, NR2E1, ODAD3, ODZ3, OLFM3, OSGEPL1, PAF1, PALM3, PARD3B, PCDH7, PCLO, PI15, POC1B, POSTN, PPP2R3C,
PRORP, PRTG, PTCHD1, RALGAPA1, RASL10A, RBP7, RFPL3S, ROPN1L, RP1-177G6.2, SALL4, SCFD1, SEMA3D, SEMA3E, SFRP2, SFRP4, SFTA3, SHOC1, SIX3, SLC30A8, SLC38A4, SLC7A3, SLC7A9, SLN, SNX6, SOX3,
SPATA22, SPATA45, SRP54, STK31, SUGT1, SUN3, SUSD5, TCEAL7, TEX11, TEX41, TMEM88, TRPC4, TSPAN12, TYMSOS, TYRP1, ULBP1, UPK1A, USH2A, WDR75, WIF1, ZBTB37, ZCCHC12, ZDHHC15, ZFP64, ZFR,
ZNF385D, ZNF507, ZNF546, ZNF568, ZNF607, ZNF675, ZNF780A, ZNF829, ZNF846, ZNF876P

Set: NCIH661 LUNG
